Transcription factor: Tox3 (TOX high mobility group box family member 3)
Species: Mus musculus
Database: TFLink, small- and large-scale evidence

Targets (69):
Zcchc2, Gfra1, Cdc42ep1, Zyx, Dlx1, Fam117b, Rnf38, Myh9, Glt8d2, Bcl2l11, Epb41l1, Cav2, Zfand5, Gpx4, Nbeal1, Socs3, Zfp36l2, Shisa4, Abr, Brpf1, Tatdn2, Cic, Dusp1, Klf9, Pcbp3,
Pgp, Pik3r3, Snn, Abhd17b, Litaf, Iqsec1, Lrrc20, Vapa, Itgb4, Trib1, Mex3c, Utp14b, Cobll1, Ets1, Map4, Sgms1, Mpv17l2, Mesd, Map4k4, Hmgcr, Klf3, Tle1, Gata2, Micall1, Nmt2,
Azin1, Resf1, Tlnrd1, Nab2, Suco, Spry2, Rnf13, Pdia4, Ubald2, Agpat3, Chka, Nemp1, Acsl3, Tspyl2, Jak2, Slc66a3, Ptprs, Gsk3b, Sspn
